PRP4K (Homo sapiens): relations recorded in MSigDB transcription factor motif sets

PRP4K has its expression controlled by E2F1; E2F4; HNF4A; PAX5; RB1; TFDP1; TFDP2.